Organism: Homo sapiens
Source: miEAA, miRTarBase mature

microRNAs (13):
hsa-miR-3199, hsa-miR-6778-3p, hsa-miR-4701-5p, hsa-miR-1227-3p, hsa-miR-122-5p, hsa-miR-4715-3p, hsa-miR-4740-3p, hsa-miR-4438, hsa-miR-365a-5p, hsa-miR-7151-3p, hsa-miR-365b-5p, hsa-miR-8052, hsa-miR-455-5p

microRNA set: DNAJC18
